Organism: Mus musculus (genes given as human orthologs)
Source: Harmonizome dataset MPO Gene-Phenotype Associations
Set type: phenotype
Association: gene-phenotype associations from phenotyping studies of knockout mice
Measurement: association by various assays depending on phenotype

Genes (12):
NR3C1, DRD2, CRHR1, NTRK2, B4GALT1, CYP11B2, PDPK1, PBX1, CRH, ABCD1, CYP11A1, POMC

Gene list: abnormal zona fasciculata morphology
any structural anomaly of the wide middle zone of the adrenal cortex that produces cortisol (hydrocortisone) (Mammalian Phenotype Ontology, MP_0008294)
Link: http://www.informatics.jax.org/searches/Phat.cgi?id=MP:0008294
